GO term: negative regulation of gene expression via chromosomal CpG island methylation
Species: Bos taurus
Database: Gene Ontology annotations
Description: An epigenetic gene regulation mechanism that negatively regulates gene expression by methylation of cytosine residues in chromosomal CpG islands. CpG islands are genomic regions that contain a high frequency of the CG dinucleotide associated with the transcription start site of genes.
Identifier: GO:0044027
Synonyms: DNA hypermethylation of CpG island; epigenetic regulation of gene expression via CpG island hypermethylation; hypermethylation of CpG island; negative regulation of gene expression via chromosomal CpG dinucleotide methylation; negative regulation of gene expression via chromosomal DNA cytosine methylation; negative regulation of gene expression via CpG island hypermethylation
Parent terms: is a negative regulation of gene expression, epigenetic
Aspect: biological process
Evidence codes: IBA biological aspect of ancestor; IEA electronic annotation; ISS sequence or structural similarity

Genes annotated directly (6):
- DNMT1 (DNA methyltransferase 1): involved in, ISS; IBA; IEA
- DNMT3A (DNA methyltransferase 3 alpha): involved in, IEA
- HELLS (helicase, lymphoid specific): involved in, IEA
- UHRF1 (ubiquitin like with PHD and ring finger domains 1): involved in, ISS; IBA; IEA
- UHRF2 (ubiquitin like with PHD and ring finger domains 2): involved in, IBA
- ZNF445 (zinc finger protein 445): involved in, IBA; IEA
